Cell type: Cluster12, Sperm
Species: Mus musculus
Database: singleCellBase
Papers: PHF7 Modulates BRDT Stability and Histone-to-Protamine Exchange during Spermiogenesis
Tissue: Sperm

Markers, PMID 32726616 (2):
- Dazl (deleted in azoospermia-like)
- Sycp3 (synaptonemal complex protein 3)
